Organism: Homo sapiens
Source: TransmiR v3, ChIP-seq

Level 1: binding at a predicted promoter (1):
- hsa-mir-12136

Level 2: binding at a promoter supported by high-throughput data (2):
hsa-mir-4485, hsa-mir-4461

Transcription factor: SMARCA1 (SNF2 related chromatin remodeling ATPase 1)
